Gene set: NOP12
Organism: Saccharomyces cerevisiae
Source: YeastEnrichr library PPI Hubs BioGRID 2018
Set type: interaction partners of the named gene

Genes (97):
- RPL15A (60S ribosomal protein eL15 RPL15A)
- RPL36A (60S ribosomal protein eL36 RPL36A)
- KIN4 (putative serine/threonine protein kinase KIN4)
- SRO9 (Sro9p)
- SMC3 (cohesin subunit SMC3)
- BRX1 (ribosome biogenesis protein BRX1)
- MAK21 (RNA-binding ribosome biosynthesis protein MAK21)
- CIC1 (Cic1p)
- NOP58 (RNA-processing protein NOP58)
- TSR1 (small subunit rRNA maturation protein TSR1)
- PDE2 (3',5'-cyclic-nucleotide phosphodiesterase PDE2)
- LOC1 (Loc1p)
- MAK11 (Mak11p)
- RRP14 (ribosome biosynthesis protein RRP14)
- DHH1 (DExD/H-box ATP-dependent RNA helicase DHH1)
- RRP5 (Rrp5p)
- CBF5 (pseudouridine synthase CBF5)
- VAM6 (Vam6p)
- PTP1 (tyrosine protein phosphatase PTP1)
- RDN58-1 (5.8S ribosomal RNA)
- SPB1 (27S pre-rRNA (guanosine2922-2'-O)-methyltransferase)
- GDT1 (putative ribosome biosynthesis protein GDT1)
- ESF1 (pre-rRNA-processing protein ESF1)
- RPF2 (rRNA-binding ribosome biosynthesis protein RPF2)
- EBP2 (Ebp2p)
- NOC2 (mRNA-binding ribosome synthesis protein NOC2)
- DIA2 (DNA-binding SCF ubiquitin ligase subunit DIA2)
- RPC82 (DNA-directed RNA polymerase III subunit C82)
- MAK5 (ATP-dependent RNA helicase)
- NOC4 (ribosome biosynthesis protein NOC4)
- UBP10 (ubiquitin-specific protease UBP10)
- NOP12 (rRNA-processing protein NOP12)
- BUD20 (Bud20p)
- PTK2 (protein kinase PTK2)
- PKH3 (protein kinase PKH3)
- PRP43 (DEAH-box ATP-dependent RNA helicase PRP43)
- RPL8B (60S ribosomal protein eL8 RPL8B)
- MUS81 (Mus81p)
- RDN37-1 (miscRNA)
- DOM34 (ribosome dissociation factor DOM34)
- KNS1 (serine/threonine protein kinase KNS1)
- RPL34A (60S ribosomal protein eL34 RPL34A)
- PWP1 (rRNA-processing protein PWP1)
- SPT2 (Spt2p)
- CRM1 (exportin CRM1)
- RRP36 (rRNA-processing protein RRP36)
- UBC9 (E2 SUMO-conjugating protein UBC9)
- RPL7B (60S ribosomal protein uL30 RPL7B)
- CKA1 (casein kinase 2 catalytic subunit CKA1)
- HCA4 (RNA-dependent ATPase HCA4)
- NOP4 (mRNA-binding ribosome biosynthesis protein NOP4)
- MAG2 (RING-type E3 ubiquitin transferase MAG2)
- ITS2-1 (miscRNA)
- RPA34 (DNA-directed RNA polymerase I subunit RPA34)
- SPC1 (signal peptidase complex subunit SPC1)
- BCK1 (mitogen-activated protein kinase kinase kinase BCK1)
- FRK1 (protein kinase FRK1)
- ULP2 (SUMO protease ULP2)
- DHR2 (RNA helicase)
- YRA1 (RNA-binding protein YRA1)
- RDN58-2 (5.8S ribosomal RNA)
- ELA1 (elongin A)
- RPL4B (60S ribosomal protein uL4 RPL4B)
- DBP10 (ATP-dependent RNA helicase DBP10)
- SBP1 (Sbp1p)
- UBP3 (mRNA-binding ubiquitin-specific protease UBP3)
- PHO85 (cyclin-dependent serine/threonine-protein kinase PHO85)
- RTK1 (putative serine/threonine protein kinase RTK1)
- BRE5 (Bre5p)
- PKH2 (serine/threonine protein kinase PKH2)
- DPB2 (DNA polymerase epsilon noncatalytic subunit)
- RPL20A (60S ribosomal protein eL20 RPL20A)
- SGV1 (cyclin-dependent serine/threonine protein kinase SGV1)
- TOM1 (E3 ubiquitin-protein ligase TOM1)
- PTP2 (tyrosine protein phosphatase PTP2)
- YPK3 (putative protein kinase YPK3)
- NOG1 (putative GTPase NOG1)
- HAS1 (ATP-dependent RNA helicase HAS1)
- DSN1 (MIND complex subunit DSN1)
- MIG1 (transcription factor MIG1)
- RDN25-1 (25S ribosomal RNA)
- MRD1 (RNA-binding ribosome biosynthesis protein MRD1)
- BUL2 (ubiquitin-ubiquitin ligase BUL2)
- NOP6 (Nop6p)
- MAG1 (DNA-3-methyladenine glycosylase II)
- RPL34B (60S ribosomal protein eL34 RPL34B)
- SPB4 (ATP-dependent RNA helicase SPB4)
- RPL36B (60S ribosomal protein eL36 RPL36B)
- MMS22 (Mms22p)
- NOP15 (rRNA-binding ribosome biosynthesis protein NOP15)
- FPR4 (peptidylprolyl isomerase FPR4)
- ORC1 (origin recognition complex subunit 1)
- RRP17 (rRNA-processing protein RRP17)
- DRS1 (putative ATP-dependent RNA helicase)
- ALK2 (protein kinase ALK2)
- RDN25-2 (25S ribosomal RNA)
- RIX1 (Rix1p)
